Organism: Gallus gallus
Source: Gene Ontology annotations
Aspect: cellular component
Evidence codes: IBA biological aspect of ancestor; IEA electronic annotation

Genes annotated directly (3):
- MCM3AP (minichromosome maintenance complex component 3 associated protein): part of, IBA; IEA
- ENY2: part of, IBA; IEA
- PCID2 (PCI domain containing 2): part of, IBA; IEA

GO term: transcription export complex 2
A protein complex that couples SAGA-dependent gene expression to mRNA export at the inner side of the nuclear pore complex (NPC). The TREX-2 complex is tethered to the inner side of the NPC via the nucleoporins Nup1 and Nup60; in S. cerevisiae it contains Sac3p, Thp1p, Sem1, Sus1p and Cdc31p.
Identifier: GO:0070390
Synonyms: Sac3-Thp1-Sus1-Sem1-Cdc31 complex; TREX-2 complex
Parent terms: is a nuclear protein-containing complex
